sulfur compound biosynthetic process
Mus musculus, Gene Ontology annotations

The chemical reactions and pathways resulting in the formation of compounds that contain sulfur, such as the amino acids methionine and cysteine or the tripeptide glutathione.

Identifier: GO:0044272
Synonyms: sulfur compound anabolism; sulfur compound biosynthesis; sulfur compound formation; sulfur compound synthesis
Parent terms: is a sulfur compound metabolic process; is a biosynthetic process
Child terms with annotated genes: sulfur amino acid biosynthetic process (11); S-adenosylmethionine biosynthetic process (4); glutathione biosynthetic process (9); lipoate biosynthetic process (2); coenzyme A biosynthetic process (12); thiamine-containing compound biosynthetic process (5); alkanesulfonate biosynthetic process (6); 3'-phosphoadenosine 5'-phosphosulfate biosynthetic process (2); hydrogen sulfide biosynthetic process (3); acyl-CoA biosynthetic process (35); glutathione derivative biosynthetic process (5); leukotriene D4 biosynthetic process (1)
Aspect: biological process
Evidence codes: IEA electronic annotation

Genes annotated directly (1):
- Cbs (cystathionine beta-synthase): involved in, IEA

Further genes annotated to more specific terms (89):
- Acaca (acetyl-Coenzyme A carboxylase alpha)
- Acacb (acetyl-Coenzyme A carboxylase beta)
- Acat1 (acetyl-Coenzyme A acetyltransferase 1)
- Acly (ATP citrate lyase)
- Acot7 (acyl-CoA thioesterase 7)
- Acsl1 (acyl-CoA synthetase long-chain family member 1)
- Acsl4 (acyl-CoA synthetase long-chain family member 4)
- Acsl5 (acyl-CoA synthetase long-chain family member 5)
- Acsl6 (acyl-CoA synthetase long-chain family member 6)
- Acss1 (acyl-CoA synthetase short-chain family member 1)
- Acss2 (acyl-CoA synthetase short-chain family member 2)
- Ado (2-aminoethanethiol dioxygenase)
- Bhmt (betaine-homocysteine methyltransferase)
- Bhmt2 (betaine-homocysteine methyltransferase 2)
- Cacna1a (calcium channel, voltage-dependent, P/Q type, alpha 1A subunit)
- Cdo1 (cysteine dioxygenase 1, cytosolic)
- Coasy (Coenzyme A synthase)
- Cryaa (crystallin, alpha A)
- Csad (cysteine sulfinic acid decarboxylase)
- Cth (cystathionine gamma lyase)
- Dcakd (dephospho-CoA kinase domain containing)
- Dip2a (disco interacting protein 2 homolog A)
- Dlat (dihydrolipoamide S-acetyltransferase)
- Dld (dihydrolipoamide dehydrogenase)
- Dlst (dihydrolipoamide S-succinyltransferase)
- Elovl1 (ELOVL fatty acid elongase 1)
- Elovl3 (ELOVL fatty acid elongase 3)
- Elovl4 (ELOVL fatty acid elongase 4)
- Elovl5 (ELOVL fatty acid elongase 5)
- Elovl6 (ELOVL fatty acid elongase 6)
- Elovl7 (ELOVL fatty acid elongase 7)
- Fasn (fatty acid synthase)
- Fmo1 (flavin containing monooxygenase 1)
- Fmo3 (flavin containing monooxygenase 3)
- Fmo6 (flavin containing monooxygenase 6)
- Gcdh (glutaryl-Coenzyme A dehydrogenase)
- Gclc (glutamate-cysteine ligase, catalytic subunit)
- Gclm (glutamate-cysteine ligase, modifier subunit)
- Ggt1 (gamma-glutamyltransferase 1)
- Ggt5 (gamma-glutamyltransferase 5)
- Gss (glutathione synthetase)
- Gsta1 (glutathione S-transferase, alpha 1 (Ya))
- Gstm1 (glutathione S-transferase, mu 1)
- Gstp1 (glutathione S-transferase, pi 1)
- Gstp2 (glutathione S-transferase, pi 2)
- Gstp3 (glutathione S-transferase pi 3)
- Hagh (hydroxyacyl glutathione hydrolase)
- Lias (lipoic acid synthetase)
- Lipt2 (lipoyl(octanoyl) transferase 2 (putative))
- Mat1a (methionine adenosyltransferase 1A)
- Mat2a (methionine adenosyltransferase 2A)
- Mat2b (methionine adenosyltransferase 2 non-catalytic beta subunit methionine)
- Mcee (methylmalonyl CoA epimerase)
- Mettl16 (methyltransferase 16, N6-methyladenosine)
- Mgst2 (microsomal glutathione S-transferase 2)
- Mlycd (malonyl-CoA decarboxylase)
- Mmut (methylmalonyl-Coenzyme A mutase)
- Mpc1 (mitochondrial pyruvate carrier 1)
- Mpc2 (mitochondrial pyruvate carrier 2)
- Mpst (mercaptopyruvate sulfurtransferase)
- Mthfd1 (methylenetetrahydrofolate dehydrogenase (NADP+ dependent), methenyltetrahydrofolate cyclohydrolase, formyltetrahydrofolate synthase)
- Mthfr (methylenetetrahydrofolate reductase)
- Mtr (5-methyltetrahydrofolate-homocysteine methyltransferase)
- Mtrr (5-methyltetrahydrofolate-homocysteine methyltransferase reductase)
- Nit2 (nitrilase family, member 2)
- Ogdh (oxoglutarate (alpha-ketoglutarate) dehydrogenase (lipoamide))
- Pank1 (pantothenate kinase 1)
- Pank2 (pantothenate kinase 2)
- Pank3 (pantothenate kinase 3)
- Pank4 (pantothenate kinase 4)
- Papss1 (3'-phosphoadenosine 5'-phosphosulfate synthase 1)
- Papss2 (3'-phosphoadenosine 5'-phosphosulfate synthase 2)
- Pcca (propionyl-Coenzyme A carboxylase, alpha polypeptide)
- Pdha1 (pyruvate dehydrogenase E1 alpha 1)
- Pdha2 (pyruvate dehydrogenase E1 alpha 2)
- Pdhb (pyruvate dehydrogenase (lipoamide) beta)
- Pdhx (pyruvate dehydrogenase complex, component X)
- Ppcdc (phosphopantothenoylcysteine decarboxylase)
- Ppcs (phosphopantothenoylcysteine synthetase)
- Slc19a2 (solute carrier family 19 (thiamine transporter), member 2)
- Slc19a3 (solute carrier family 19, member 3)
- Slc1a1 (solute carrier family 1 (neuronal/epithelial high affinity glutamate transporter, system Xag), member 1)
- Slc1a2 (solute carrier family 1 (glial high affinity glutamate transporter), member 2)
- Slc25a16 (solute carrier family 25 (mitochondrial carrier, Graves disease autoantigen), member 16)
- Slc25a19 (solute carrier family 25 (mitochondrial thiamine pyrophosphate carrier), member 19)
- Slc25a42 (solute carrier family 25, member 42)
- Thtpa (thiamine triphosphatase)
- Tpk1 (thiamine pyrophosphokinase)
- Vdac1 (voltage-dependent anion channel 1)
